# A673

Organism: Homo sapiens
Source: Enrichr library ARCHS4 Cell-lines
Set type: genes most highly and specifically expressed in a cell line or tissue across uniformly processed public RNA-seq samples
Resource: http://amp.pharm.mssm.edu/archs4

Genes (2395):
A2ML1, A3GALT2, A4GALT, AADACL2, AADACL4, AADACP1, AASS, ABCA13, ABCA6, ABHD6, ABI3, ABI3BP, ABLIM2, ABTB2, ABTB3, ACCS, ACP3, ACP4, ACSS3, ACTA2, ACTG1P18, ACTN2, ACYP1, ADA, ADAM3B,
ADAMTS10, ADAMTS12, ADAMTS4, ADGRA1, ADGRA2, ADGRB1, ADGRB3, ADGRG2, ADGRG4, ADGRG7, ADHFE1, ADORA1, ADORA2A, ADRA1A, ADRA1D, ADRA2C, ADRB1, ADRB3, AEBP1, AFAP1, AFF1, AFM, AGAP7P, AIFM1P1, AK7,
AKAP17BP, AKAP7, AKR1C3, AKR1C7P, AKR1C8, ALDH1L1, ALK, ALKBH3, ALPL, ALX1, ALX4, AMBN, AMER2, AMOT, AMPD1, ANGPTL1, ANGPTL2, ANGPTL3, ANK2, ANKLE1, ANKRD13B, ANKRD20A18P, ANKRD24, ANKRD26P3, ANKRD44,
ANKRD6, ANKRD60, ANKRD7, ANO4, ANO5, ANP32CP, ANTXR1, AP1S2, APBB1, APCDD1, APELA, API5, API5P1, APLF, APLN, APOBEC4, APOL5, APOLD1, APP, ARC, ARHGAP1, ARHGAP17, ARHGAP20, ARHGAP31, ARHGAP32,
ARHGAP39, ARHGAP4, ARHGAP42, ARHGDIB, ARHGEF12, ARHGEF26, ARHGEF40, ARHGEF6, ARID1A, ARID2, ARID5B, ARK2C, ARL10, ARL14EP, ARL2BP, ARL3, ARL6IP1P1, ARL9, ARMC12, ARMCX1, ARMCX2, ARMCX4, ARMCX7P, ARSJ, ARX,
ASAP1, ASIC2, ASNSP3, ASTN1, ATAT1, ATE1OSP, ATF5, ATG13, ATL1, ATN1, ATOH8, ATP11C, ATP1A1, ATP2B3, ATP5MC2P3, ATP5MK, ATP5PBP1, ATP5PF, ATP6V1B1, ATP6V1G1P2, ATP6V1G1P7, ATP6V1G3, ATP8B1, ATXN7L1, AUTS2,
AVIL, AVPR1A, B3GALNT2P1, B3GALT6, B3GNT9, B4GALNT3, B4GAT1, BAHCC1, BANF1, BANF1P4, BARHL2, BARX1, BARX2, BASP1, BATF3, BBOX1, BCAS2P2, BCAT1, BCHE, BCL11B, BCL2, BCL9, BCO1, BCRP3, BDH2,
BEND3P1, BEND3P2, BEND5, BEX1, BEX2, BEX3, BEX4, BFSP1, BGN, BHLHE22, BLZF2P, BMF, BMP5, BMP7, BMPER, BMPR1A, BMPR1B, BNIP3P27, BOLA2P3, BRD3, BRINP2, BRSK1, BSCL2, BST1, BTBD10P1,
BTBD17, BTBD9, BUB3P1, C18ORF21, C1QL1, C1QL2, C1QTNF1, C1QTNF4, C1QTNF9, C1R, C2CD4A, C2CD4B, C2CD4C, C3CER1, C6, C7, CA11, CABS1, CACHD1, CACNA1C, CACNA1G, CACNA1H, CACNA1I, CACNA2D1, CACNB2,
CACNG3, CACNG4, CACNG5, CADM2, CADM4, CADPS2, CALCA, CALCB, CALCRL, CALHM2, CALM1, CAMK1D, CAMK1G, CAPG, CAPN12, CAPN14, CAPN6, CAPNS1P1, CAPRIN1, CARD11, CARD16, CARD8, CARHSP1, CASP1, CASP4,
CASQ2, CATSPERQ, CAV1, CAV2, CBFB, CBLN2, CBR3, CBX3P5, CBX5P1, CCDC102A, CCDC102B, CCDC140, CCDC171, CCDC181, CCDC184, CCDC190, CCDC3, CCDC34, CCDC42, CCDC60, CCDC73, CCDC74A, CCDC77, CCDC8, CCDC92,
CCER2, CCK, CCKAR, CCL2, CCN1, CCNA1, CCND1, CCNJL, CD1D, CD207, CD248, CD320, CD37, CD40, CD47, CD79A, CD83, CD99, CD99P1, CDC37, CDC42EP5, CDC42P2, CDH10, CDH11, CDH12,
CDH12P2, CDH2, CDH20, CDH23, CDH24, CDH4, CDH7, CDH8, CDHR3, CDK14, CDK20, CDKN2D, CDON, CDX1, CEACAM21, CEACAM6, CEACAM7, CEMP1, CENPS-CORT, CENPVL1, CENPVL3, CEP112, CEP295NL, CEP41, CERK,
CERKL, CES1, CES1P1, CFAP144, CFAP45, CFAP46, CFAP47, CFAP91, CFP, CFTR, CGGBP1, CH25H, CHAF1B, CHAT, CHCHD10, CHCHD3P2, CHGA, CHN2, CHRDL2, CHRM2, CHRNA4, CHRNB2, CHRNE, CHST1, CHST6,
CHST8, CIB4, CIBAR1, CISD1P1, CITED2, CLCA1, CLCN3P1, CLDN1, CLDN11, CLDN24, CLDN5, CLEC11A, CLEC18B, CLEC18C, CLEC2B, CLEC3B, CLEC4F, CLIP3, CLMP, CLSTN2, CLTA, CLUL1, CLVS2, CLXN, CMKLR1,
CMPK2, CMTM3, CMTM5, CNIH2, CNN3, CNRIP1, CNTFR, CNTN3, CNTN4, CNTN5, CNTN6, CNTNAP2, COCH, COL11A1, COL13A1, COL16A1, COL1A1, COL1A2, COL21A1, COL25A1, COL3A1, COL4A1, COL4A2, COL5A1, COL5A2,
COL5A3, COL6A1, COL6A2, COL8A1, COL8A2, COL9A3, COLEC12, COLGALT2, COMMD9, COPS9, CORO2B, CORO6, CORT, COX5BP6, COX6B1P4, COX7CP1, CPA2, CPB2, CPEB2, CPNE4, CPNE7, CPVL, CPXM1, CRABP1, CREB3L1,
CREBBP, CRELD2, CREM, CRIP1, CRIP2, CRIPTOP6, CRISPLD1, CRLF1, CRMP1, CROCC2, CRTC1, CRYBA2, CRYGS, CSDC2, CSMD2, CSPG5, CSRNP3, CSRP1, CST6, CSTF3, CSTPP1, CTBP2P4, CTBP2P6, CTBP2P8, CTDNEP1,
CTRL, CTSK, CTSO, CTTNBP2, CTXN1, CUBN, CUEDC1, CUX2, CXCL12, CXCL14, CXCL8, CYCSP2, CYCSP28, CYLC2, CYP27C1, CYP2A13, CYP2D7, CYP4A11, CYP4F22, CYP7B1, CYRIA, CYTL1, CYYR1, DAAM2, DAB1,
DACT1, DACT2, DAGLA, DAPK1, DAPK2, DAPL1, DAW1, DBN1, DBX2, DCAF12L2, DCAF13P2, DCC, DCD, DCDC2, DCDC2C, DCHS1, DCLK1, DCLK2, DCLK3, DCLRE1A, DDAH1, DDX11L2, DDX55P1, DEFB108B, DEFB109B,
DEFB109D, DEFB124, DENND2B, DGKG, DGKK, DHRS12, DIAPH3, DIRAS1, DIRC3, DKK2, DKK3, DKKL1, DLG2, DLG4, DLGAP1, DLGAP3, DLX1, DLX2, DLX5, DLX6, DMRTC1B, DNAAF4, DNAH10, DNAH9, DNAI3,
DNAJA1P5, DNAJC12, DNAJC19P1, DNAJC19P5, DNAL4, DNALI1, DNER, DNLZ, DNMT3A, DOCK7, DOK5, DOK6, DPEP1, DPF3, DPP6, DPPA4, DPT, DPYSL2, DPYSL3, DPYSL4, DPYSL5, DRAXIN, DRC2, DRC5, DRD1,
DRD2, DRD4, DSEL, DSTNP1, DTX1, DTX3, DTYMK, DUOX2, DUSP12, DUSP23, DUSP26, DUSP6, DUT, DUTP1, DUX4L9, DUXAP4, DYNC1I1, DYNLL1, DYNLT2B, DYNLT3, E2F3P1, EBF1, EBF3, EBI3, ECM1,
ECSCR, EDN3, EDNRA, EDNRB, EEF1AKMT1, EEF1D, EFCAB7, EFEMP2, EFNB1, EFNB3, EFS, EGF, EGFL8, EGFLAM, EGR1, EGR2, EGR3, EGR4, EHD3, EIF3CL, EIF3KP3, EIF3M, EIF4EBP1, EIF4EBP3, EIF5AL1,
ELAVL3, ELK3, ELN, ELOCP21, ELOVL3, ELOVL4, ELP4, EMCN, EMILIN1, EMILIN2, EMILIN3, EML1, EMP1, EMP3, ENDOU, ENG, ENO4, ENOX1, ENPEP, ENPP7P6, ENTPD3, EP300, EPB41, EPB41L2, EPC1,
EPHA2, EPHA3, EPHA4, EPHA5, EPHA7, EPHB3, EPHX3, ERBB4, ERC1, ERCC1, ERICH6, ERLEC1P1, ESRRAP2, ETV1, ETV3L, EVA1B, EVC, EVC2, EVX2, EXOC6B, EXOSC4, EXT2, EYA1, F2R, F2RL2,
F8A1, F8A3, FAABTP, FADS1, FADS2, FAM110B, FAM120B, FAM120C, FAM131B, FAM13C, FAM151B, FAM162B, FAM171A1, FAM180B, FAM181B, FAM20C, FAM218A, FAM228A, FAM238B, FAM32BP, FAM43A, FAM47DP, FAM50B, FAM89B, FAM90A25P,
FAM90A2P, FAM9A, FAP, FARP1, FAS, FAT3, FAT4, FAU, FBLIM1, FBLN1, FBLN5, FBLN7, FBN1, FBXL14, FBXL7, FBXO16, FBXO3, FBXO43, FCGBP, FCGRT, FDX1, FEM1AP1, FERMT3, FEV, FEZF1,
FFAR3, FGD1, FGF1, FGF11, FGF14, FGF18, FGF23, FGF8, FGFBP2, FGFR1, FHAD1, FHL3, FHL5, FIBIN, FJX1, FKBP1A, FKBP7, FKBP9P1, FLI1, FLRT1, FLRT2, FLT1, FMNL3, FMO1, FMO2,
FMO6P, FMOD, FN1, FNBP1, FNBP4, FNDC5, FOS, FOSB, FOSL1P1, FOXD3, FOXH1, FOXO6, FREM1, FREM2, FREM3, FRG2, FRG2C, FRG2FP, FRMD4A, FRZB, FSCN1, FSCN3, FSTL1, FTH1P24, FTLP8,
FUCA1P1, FUT9, FUZ, FXYD6, FZD1, FZD2, FZD3, FZD4, FZD8, G0S2, GAB2, GABRA4, GABRB1, GAD2, GADD45GIP1, GADL1, GAL3ST2, GAL3ST3, GALNT14, GALNT7, GALNT9, GALNTL6, GAP43, GAPDHP14, GAPDHP52,
GAPDHP66, GARIN1B, GARIN4, GAS1, GASK1A, GATAD2A, GATM, GBP1, GCNT1P3, GCNT1P4, GCNT4, GDF1, GDF10, GDF11, GDF6, GDNF, GFRA2, GGH, GHRL, GIP, GJA1, GJA1P1, GLG1, GLI1, GLI2,
GLI3, GLIPR1L1, GLIS2, GLRB, GLYAT, GMFB, GMNC, GNA14, GNAQ, GNAZ, GNB3, GNB4, GNG11, GNG2, GNG8, GNGT2, GNRH2, GOLGA2P9, GOT1L1, GP1BB, GPATCH11P1, GPC2, GPC4, GPC6, GPR142,
GPR143, GPR150, GPR153, GPR161, GPR162, GPR17, GPR173, GPR174, GPR27, GPR45, GPRASP1, GPX7, GPX8, GRIA1, GRIA2, GRIK1, GRIK2, GRIK5, GRIN2A, GRIN2D, GRK5, GRM2, GRM8, GRP, GRXCR2,
GSC, GSPT2, GSTA4, GSTM1, GSTM2, GSTM3P1, GSTM4, GSTM5, GSTP1, GTF2A1L, GTF2F2P1, GTF2IRD1P1, GTF3AP1, GUCY1A2, GUCY2F, GYG2, GZMM, H1-1, H1-5, H2AC15, H2AC16, H2AC8, H2AP, H2BC10, H2BC14,
H2BC20P, H2BC21, H2BC3, H2BC4, H2BC6, H2BC7, H2BC9, H2BP2, H2BW2, H3-7, H3C11, H3C3, H3C8, H3P38, H4C13, H4C6, HAND2, HAPLN1, HAUS8, HCAR2, HCG22, HCLS1, HCST, HDAC9, HDGFP1,
HEG1, HENMT1, HERC2P10, HES1, HGFAC, HIGD1AP8, HINT1, HIPK3, HIPK4, HIVEP3, HLA-DOB, HMCN1, HMGA2, HMGB1P14, HMGB1P41, HMGB1P5, HMGB3P22, HMGB3P7, HMGB3P9, HMGB4, HMGN1P12, HMGN1P14, HMGN1P15, HMGN2P15, HMGN2P21,
HMGN2P5, HMGN2P7, HMGN5, HMSD, HNRNPA1P14, HNRNPA1P29, HNRNPA1P68, HNRNPA3P11, HNRNPA3P9, HNRNPKP3, HNRNPM, HOOK1, HOXB13, HOXB2, HOXB3, HOXC10, HOXC12, HOXC4, HOXC5, HOXC8, HOXC9, HOXD10, HOXD11, HOXD12, HOXD13,
HOXD3, HOXD4, HOXD8, HOXD9, HR, HRNR, HS3ST4, HSD17B12, HSD17B14, HSF5, HSPA2, HSPA8P16, HSPE1P16, HSPE1P27, HTR1F, HTR3B, HTRA3, ID2, ID3, ID4, IER2, IFFO1, IFI16, IFI44, IFI44L,
IFT43, IFT70A, IFT81, IGDCC4, IGF1, IGF2BP1, IGFBP2, IGFBP5, IGFN1, IGHG1, IGHG4, IGHGP, IGHV1-45, IGSF10, IGSF21, IKZF2, IL13RA2, IL17D, IL1A, IL1B, IL1RAP, IL2RB, IL33, IL3RA, IMMP1L,
IMMTP1, INA, INAFM1, INKA1, INSRR, INSYN2B, IQCK, IQCN, IQGAP2, IRAG1, IRS2, IRX3, IRX5, ISL1, ISLR, ISLR2, ISM2, ITFG2, ITGA4, ITGA7, ITGA9, ITGAE, ITGB2, ITGB3BP, ITM2A,
ITM2C, ITPKB, ITPRIPL1, IVNS1ABP, JAK1, JAKMIP2, JCAD, JUND, KAAG1, KALRN, KANK2, KAT7, KATNAL1, KATNAL2, KBTBD11, KBTBD4, KCNA10, KCNA2, KCNAB1, KCNAB3, KCND1, KCNE2, KCNE3, KCNE4, KCNH3,
KCNH5, KCNH7, KCNIP1, KCNJ3, KCNN1, KCNN3, KCNQ3, KCNQ5, KCNS3, KCTD10P1, KCTD9P5, KDELR2, KDM4D, KDR, KDSR, KIAA0408, KIAA1217, KIAA1549L, KIF18A, KIF1A, KIF25, KIF26A, KIF28P, KIF3C, KIF4CP,
KIFC3, KIRREL1, KIT, KL, KLF15, KLF2, KLF3P1, KLF6, KLHDC8A, KLHDC9, KLHL13, KLHL29, KLHL34, KLKB1, KMO, KRABD1, KRT17, KRT17P1, KRT17P2, KRT17P4, KRT17P7, KRT18P41, KRT25, KRT40, KRTAP10-10,
KRTAP10-12, KRTAP10-2, KRTAP10-4, KRTAP10-6, KRTAP10-7, KRTAP21-1, KRTAP4-11, KRTAP4-7, KRTAP4-8, KRTAP4-9, L3MBTL3, LAG3, LAMB1, LANCL3, LAP3P1, LARP6, LAYN, LBH, LCMT2, LDB2, LDLRAD2, LEFTY2, LEPROTL1, LFNG, LGALS3BP,
LGR5, LHFPL6, LIFR, LIMD2, LIN7A, LIN7B, LINGO1, LINGO2, LIPI, LIPJ, LIPT2, LIX1L, LKAAEAR1, LMF1, LMO2, LMO3, LOC102724560, LONRF1, LOX, LOXHD1, LOXL1, LPAR1, LPAR4, LPL, LRATD2,
LRCH1, LRFN2, LRFN5, LRP1B, LRP4, LRP6, LRRC10B, LRRC17, LRRC34, LRRC37A, LRRC38, LRRC4, LRRC4B, LRRC4C, LRRC55, LRRC63, LRRIQ1, LRTM3, LSAMP, LSM1, LSM10, LSM7, LTK, LY6G6C, LY6H,
LY96, LYPD1, LZTS1, MACROH2A2, MADD, MAFB, MAFF, MAGED1, MAGED4, MAGED4B, MAMLD1, MAN2A1, MAP10, MAP1A, MAP1LC3A, MAP3K7CL, MAP7D1, MAP9, MAPK10, MAPK15, MAPK7, MAPK8IP1, MAPRE2, MARCHF1, MARCHF4,
MARK2P17, MATN4, MCEMP1, MCF2, MCHR1, MCMDC2, MCUB, MDFI, MDFIC, MDK, ME3, MED19, MEGF10, MEIS1, MEOX1, MEOX2, MERTK, MESP1, METTL15P1, METTL24, MEX3A, MEX3C, MFAP1P1, MFAP2, MFAP4,
MFSD1P1, MGARP, MGAT3, MGAT4C, MGMT, MGP, MGST3, MICOS10, MICU3, MINAR2, MIPEPP3, MLC1, MLLT11, MLN, MMP1, MMP10, MMP11, MMP14, MMP16, MMP19, MMP2, MMP3, MMP9, MN1, MNS1,
MORC1, MPP4, MPRIP, MRC2, MRGPRF, MROH2A, MROH9, MRPL22P1, MRPL34, MRPL35P2, MRPL3P1, MRPL43, MRPS10P2, MRPS18CP6, MRPS36P4, MRPS6, MS4A8, MSANTD2, MSANTD3-TMEFF1, MSC, MSRA, MT-ATP6, MT-ATP8, MT-CO2, MT-CYB,
MT-ND1, MT-ND2, MT-ND3, MT-ND6, MT1F, MT1G, MT1H, MT1M, MT1P3, MT1XP1, MTATP6P1, MTATP6P15, MTATP6P17, MTATP6P19, MTATP8P1, MTATP8P2, MTCH2, MTCL2, MTCL3, MTCO1P28, MTCO1P46, MTCO2P11, MTCO2P12, MTCO2P19, MTCO2P29,
MTCO3P17, MTCO3P44, MTCYBP14, MTCYBP3, MTCYBP32, MTND1P15, MTND1P23, MTND1P27, MTND1P36, MTND1P6, MTND2P23, MTND2P26, MTND2P28, MTND2P31, MTND2P32, MTND3P25, MTND4P32, MTND4P7, MTND5P15, MTND5P2, MTND6P18, MTNR1A, MTSS1, MTUS2, MUC6,
MUC7, MUSK, MYCN, MYEF2, MYEOV, MYL10, MYL12BP2, MYL3, MYO10, MYO5BP2, MYOM2, MYOZ3, MYPN, MZT2A, MZT2B, NACAD, NAIP, NALF1, NANOGNBP2, NANOGP2, NANOS3, NAV1, NBPF21P, NCAM1, NCAM2,
NCKAP1L, NCKAP5, NCOA1, NCOR2, NDNF, NDP, NDST3, NDST4, NDUFA13, NDUFA3P1, NDUFA6, NDUFB4P3, NDUFB4P6, NDUFB6, NDUFS6P1, NEFH, NEFL, NEFM, NEK11, NEK4P2, NELL1, NELL2, NEO1, NETO1, NEU4,
NEUROD1, NEUROD2, NFAM1, NFATC1, NFATC4, NFIA, NFIC, NFIX, NFYAP1, NGF, NGFR, NHLRC1, NHSL2, NIBAN1, NID2, NIPA2P1, NKAIN2, NKD2, NKX2-2, NKX2-5, NKX3-2, NKX6-1, NLGN4X, NLRP2, NME2,
NME2P1, NME4, NMI, NOL4, NOS1AP, NOSIP, NOTCH1, NOTCH3, NOVA1, NPAS3, NPFF, NPM1P40, NPTXR, NPW, NPY, NPY1R, NPY5R, NR0B1, NR2F2, NR4A3, NRAP, NRCAM, NRDC, NRG1, NRGN,
NRIP2, NRN1, NRXN2, NSG1, NSMCE2, NSRP1P1, NT5E, NTAN1, NTM, NTN1, NTN3, NTNG1, NTRK1, NTS, NTSR1, NUDC, NUDT1, NUDT10, NUDT11, NUP210P3, NUTM2E, NUTM2HP, NWD1, NXPH2, NYNRIN,
OACYLP, OAS1, OCIAD2, OGN, OLA1P1, OLFM1, OLFM2, OLFM3, OLFML2A, OLFML2B, OLFML3, OPCML, OR10AC1, OR10AE1P, OR2A1, OR2A20P, OR2A42, OR2A7, OR2A9P, OR2H2, OR4A49P, OR4F15, OR7A17, OR7E13P, OR7E163P,
OR7E2P, OR7E7P, OR9Q1, OSBPL6, OSCP1, OSTCP6, OTOGL, OTUD1, OTX2, OVOL3, OXT, P2RY1, P3H3, PABPC4L, PADI1, PADI2, PAFAH1B3, PAICSP1, PALM, PALM2AKAP2, PALM3, PALS1, PAMR1, PAPPA, PARM1,
PARP4P2, PARVG, PAX3, PAX5, PAX6, PAX7, PAX8, PAX9, PCBP3, PCCA, PCDH10, PCDH11X, PCDH12, PCDH17, PCDH18, PCDH20, PCDH7, PCDH8, PCDH9, PCDHA1, PCDHA10, PCDHA11, PCDHA12, PCDHA13, PCDHA2,
PCDHA3, PCDHA5, PCDHA6, PCDHA7, PCDHA8, PCDHAC1, PCDHAC2, PCDHB10, PCDHB11, PCDHB12, PCDHB14, PCDHB16, PCDHB17P, PCDHB18P, PCDHB19P, PCDHB2, PCDHB3, PCDHB4, PCDHB5, PCDHB6, PCDHB7, PCDHB8, PCDHB9, PCDHGA11, PCDHGA12,
PCDHGA2, PCDHGA4, PCDHGA6, PCDHGA7, PCDHGA9, PCDHGB1, PCDHGB2, PCDHGB3, PCDHGB5, PCDHGB6, PCDHGB7, PCDHGB8P, PCDHGB9P, PCDHGC3, PCDHGC4, PCDHGC5, PCOLCE, PCSK1, PCSK1N, PCSK2, PCSK9, PDC, PDCD1, PDCD1LG2, PDE1A,
PDE1B, PDE4B, PDE6B, PDE9A, PDGFC, PDGFD, PDGFRA, PDGFRB, PDLIM4, PDPN, PDSS1, PDYN, PEG10, PEG3, PENK, PFN2, PGAM5P1, PGAP1, PGF, PGLYRP2, PHACTR3, PHACTR4, PHC1P1, PHF21A, PHF21B,
PHGDH, PHOSPHO1, PHYHD1, PI15, PIAS4, PID1, PIGCP1, PIGX, PIK3CG, PIMREG, PIN1, PINLYP, PIP5K1C, PIWIL4, PKDCC, PKHD1, PKIA, PKIG, PKNOX2, PKP1, PLA2G3, PLA2G4A, PLAC8L1, PLCG2, PLCXD3,
PLD3, PLD5, PLEKHG7, PLEKHO1, PLGRKT, PLPP5, PLPP6, PLTP, PLVAP, PLXDC2, PMCHL2, PMF1-BGLAP, PNMA2, PNMA3, PNMA6A, PNMA8B, PNOC, PODN, POGLUT3, POLHP1, POLR2A, POLR2F, POM121B, POPDC2, POSTN,
POU1F1, POU3F1, POU3F2, POU4F1, POU4F2, POU5F1P6, POU6F1, PPEF2, PPP1R10, PPP1R1A, PPP1R1B, PPP1R3F, PPP1R3G, PPP3CB, PRAC1, PRAC2, PRAF2, PRB4, PRDM11, PREX1, PRG4, PRH1, PRIMPOL, PRKCB, PRKD1,
PRL, PRNP, PROK2, PROKR1, PROM1, PROSER1, PRR32, PRR5L, PRRG3, PRRT2, PRRT4, PRRX1, PRRX2, PRSS35, PRSS51, PRTFDC1, PSD2, PSG2, PSMA6P4, PSMC3, PSPC1P1, PTCD2P2, PTCH1, PTCHD3P2, PTGER1,
PTGER3, PTGFR, PTGS2, PTH1R, PTMAP1, PTMS, PTN, PTP4A1P3, PTPMT1, PTPN13, PTPN14, PTPN2P2, PTPN9, PTPRO, PTPRQ, PTPRZ1, PTS, PTTG1IP, PTX3, PURG, PXDN, PXMP2, QRFPR, R3HDM2, R3HDM2P1,
R3HDM2P2, RAB13, RAB15, RAB28P5, RAB33A, RAB34, RAB39A, RAB3B, RAB3IL1, RAMP1, RAMP2, RANP3, RAP1GAP, RASAL3, RASD2, RASGRF2, RASL12, RAVER2, RAX, RBFOX1, RBM11, RBM44, RBMS2, RBMS2P1, RBMS3,
RBPMS2P1, RBX1, RCC2P4, RCN1, RCN3, RDH8, RDX, RERE, RET, RFLNA, RFTN2, RFXAP, RGL1, RGMA, RGPD1, RGPD2, RGPD5, RGS16, RGS18, RGS21, RGS4, RGS7BP, RHCG, RHNO1, RHOH,
RHOJ, RIBC2, RIMBP3, RIMBP3C, RIPPLY2, RIPPLY3, RMI2, RNF133, RNF148, RNF150, RNF152, RNF152P1, RNF175, RNF181, RNF182, RNF7, RNLS, ROBO1, ROBO2, ROR2, RP9P, RPH3A, RPL10P14, RPL10P3, RPL12P48,
RPL12P9, RPL13AP, RPL13AP25, RPL13AP7, RPL17P25, RPL21P11, RPL21P132, RPL23AP11, RPL23AP59, RPL23AP70, RPL23AP72, RPL23AP90, RPL31P52, RPL35AP23, RPL35AP26, RPL35AP4, RPL38P3, RPL4P1, RPL5P21, RPL6P12, RPL7AP33, RPL7L1P1, RPL7L1P9, RPL7P19, RPLP1P11,
RPP40, RPS12P5, RPS14P4, RPS15, RPS23P6, RPS26P43, RPS26P45, RPS2P1, RPS2P2, RPS3AP23, RPS3AP32, RPS4XP23, RPS6KA2, RPS6P7, RPSAP48, RPSAP52, RPSAP72, RSAD2, RSPH1, RSPO2, RTL1, RTL5, RTL8B, RTL9, RTN1,
RTN4RL1, RTP5, RUFY4, RUNX2, RUNX3, S100A5, S1PR1, S1PR3, SAC3D1, SALL1, SALL2, SALL4, SAMD11P1, SAMD13, SAMD14, SAMD5, SAP18, SAP30, SAPCD1, SARM1, SATB2, SBF1P1, SCARA3, SCG2, SCNN1B,
SCNN1D, SCNN1G, SCX, SDC2, SDHCP1, SDK1, SEC11C, SEMA3A, SEMA3D, SEMA5B, SEMA6D, SEMG1, SEPTIN5, SEPTIN7P1, SEPTIN7P6, SERF1A, SERF1B, SERPINB13, SERPINB2, SERPINB7, SERPINB8, SERPINE2, SERPINF1, SERPING1, SERPINH1,
SERTAD4, SERTM1, SETBP1, SEZ6, SEZ6L, SFRP2, SGCE, SGIP1, SH2B3, SH2D1A, SH2D1B, SH3BGRL3, SH3GL3, SH3PXD2A, SH3RF2, SHANK1, SHC1, SHC3, SHF, SHISA6, SHISAL1, SHMT1P1, SHROOM2, SHROOM4, SIAH3,
SIGLEC15, SIK3, SIM2, SINHCAFP3, SIRPA, SIX1, SIX3, SIX5, SKA3, SKI, SKIDA1, SLAIN1, SLAMF1, SLC10A2, SLC10A4, SLC10A7, SLC12A5, SLC15A2, SLC16A11, SLC16A2, SLC18A3, SLC1A1, SLC1A4, SLC22A14, SLC22A17,
SLC22A24, SLC24A3, SLC24A5, SLC25A36P1, SLC26A10P, SLC26A2, SLC2A3P2, SLC30A3, SLC35F1, SLC35F3, SLC35F4, SLC38A5, SLC39A13, SLC45A1, SLC4A1, SLC4A9, SLC5A6, SLC60A2P1, SLC6A21P, SLC7A3, SLCO5A1, SLFN11, SLIT2, SLITRK1, SLITRK3,
SLITRK5, SLN, SLX9, SMAD1, SMAD6, SMAD9, SMARCE1P1, SMIM10L2A, SMIM18, SMO, SMOC2, SMPD1, SMPDL3A, SMURF2P1, SNAP25, SNED1, SNRPCP3, SNRPD1, SNRPGP1, SNRPGP15, SNRPN, SNTB2, SNTG1, SNTG2, SNURF,
SNX18, SNX6P1, SOBP, SORD, SOX1, SOX11, SOX2, SOX5, SOX6, SOX8, SOX9, SP2, SPA17, SPACA4, SPAG7, SPARC, SPARCL1, SPATA13, SPATA16, SPATA31C2, SPATA6L, SPATA8, SPATC1L, SPCS2P3, SPDYE15,
SPDYE22P, SPHKAP, SPIN1, SPMIP6, SPRY1, SPSB4, SPTBN5, SRR, SRSF10P1, SRSF12, SSBP4, SSC5D, SSH2, SSPN, SSR3, SSTR1, SSX15P, SSX3, SSX5, SSX6P, SSX7, SSX8P, ST3GAL5, ST8SIA5, STAG2,
STAMBPL1, STARD13, STC1, STEAP1, STEAP1B, STEAP2, STK32B, STK33P1, STK40, STMN2, STMN3, STMN4, STX1A, SUCNR1, SUGT1, SULT1D1P, SULT1E1, SUMO2P14, SUMO2P15, SV2A, SV2C, SYDE1, SYN1, SYNDIG1, SYNE2,
SYNGR1, SYNPO, SYNPR, SYT1, SYT11, SYT14, SYT4, SYT6, SYTL5, TAC1, TAC4, TACR2, TAFA5, TAGLN, TAMALIN, TAPBPL, TAS2R10, TAS2R12P, TAS2R14, TAS2R42, TAS2R43, TAS2R50, TATDN1P1, TBC1D15, TBX18,
TBX5, TCEAL3, TCERG1L, TCF12, TCF4, TCF7L1, TCIM, TCL1B, TCN2, TCP11L1, TCTN1, TDO2, TDRD3, TEAD2, TEKT2, TEKT4, TENM1, TENM2, TENM3, TENT5A, TEX12, TEX13D, TEX15, TEX26, TEX36,
TFAP2B, TFDP3, TFEC, TFG, TFPI2, TFPT, TG, TGFB1, TGFB2, TGFB3, TGFBI, TGFBR3L, TGM4, THAP10, THAP12P2, THBS3, THEM7P, THY1, TIMM13, TIMP1, TIMP2, TIMP4, TINAG, TIPARP, TLL1,
TLR2, TMEFF1, TMEFF2, TMEM100, TMEM114, TMEM117, TMEM119, TMEM121B, TMEM132B, TMEM151A, TMEM151B, TMEM160, TMEM171, TMEM176A, TMEM176B, TMEM200A, TMEM229A, TMEM233, TMEM237, TMEM240, TMEM244, TMEM258, TMEM37, TMEM47, TMEM59L,
TMEM71, TMEM72, TMEM74, TMSB10, TMSB15A, TMSB15B, TMT1B, TNC, TNFAIP6, TNFRSF18, TNFRSF4, TNFSF13B, TNFSF18, TNRC6C, TNS1, TNXB, TOX2, TOX3, TP53AIP1, TP53I11, TP63, TPBG, TPBGL, TPRG1, TPSAB1,
TPSB2, TPSD1, TPSG1, TPTE2, TPTE2P1, TRAC, TRAM1L1, TRAPPC2B, TRAV1-2, TRAV39, TRDN, TRHDE, TRIB2, TRIL, TRIM2, TRIM38, TRIM44, TRIM53CP, TRIM54, TRIM61, TRIM64B, TRIM69, TRIM9, TRMT112, TRMT9B,
TRO, TRPA1, TRPC4, TRPM4, TSEN15P2, TSHZ2, TSHZ3, TSNAXIP1, TSPAN11, TSPAN13, TSPAN18, TSPAN2, TSPAN8, TSPAN9, TSPEAR, TSPYL3, TSPYL5, TTC17, TTC28, TTC29, TTLL6, TTLL7, TTYH2, TTYH3, TUBA1A,
TUBB2B, TUBB4A, TUBB6, TUBB8, TUBBP6, TVP23CP1, TWIST1, TXNDC8, TXNL1, TYMS, UBA52, UBE2B, UBE2QL1, UBE3D, UCHL1, UCP3, UGT3A2, ULK2, UNC5A, UNC5B, UNC5C, UNC5D, UNCX, UQCC3, UQCR11,
USP17L7, USP18, USP44, UTS2, UTS2R, VANGL2, VAV1, VAX1, VAX2, VCAM1, VDAC1P3, VEGFB, VEGFD, VGF, VGLL3, VIM, VMO1, VN1R84P, VPS28, VPS37D, VSTM2L, VWA3A, WASF1, WBP11, WDFY2,
WIZ, WLS, WNK3, WNT11, WNT5A, WT1, WWC3, WWOX, WWTR1, XAGE1A, XAGE1B, XG, XKR4, XKR5, XKR6, XKR8, XPNPEP2, XXYLT1, YBX1P8, YEATS4, YLPM1, YPEL4, YPEL5, ZBED3, ZBTB16,
ZBTB8OSP1, ZC3H13, ZC3HAV1L, ZCCHC12, ZCCHC24, ZDHHC1, ZEB2, ZFHX4, ZFP28, ZFP3, ZFP91-CNTF, ZGLP1, ZIC1, ZIC2, ZIC3, ZIC4, ZIC5, ZIK1, ZIM2, ZKSCAN7, ZMAT4, ZMYND19P1, ZNF135, ZNF141, ZNF177,
ZNF229, ZNF256, ZNF286B, ZNF287, ZNF302, ZNF319, ZNF333, ZNF354C, ZNF358, ZNF362, ZNF385A, ZNF408, ZNF418, ZNF423, ZNF428, ZNF454, ZNF462, ZNF467, ZNF516, ZNF532, ZNF536, ZNF560, ZNF575, ZNF579, ZNF580,
ZNF618, ZNF624, ZNF660, ZNF688, ZNF703, ZNF704, ZNF71, ZNF711, ZNF771, ZNF772, ZNF775, ZNF804A, ZNF835, ZNF853, ZSCAN1, ZSCAN18, ZSCAN23, ZSWIM2, ZSWIM6, ZXDC
